# subpallium development

Organism: Mus musculus
Source: miEAA, miRPathDB GO Biological process mature

microRNAs (1):
mmu-miR-16-5p
